dh domain binding
Homo sapiens, Harmonizome dataset GO Molecular Function Annotations 2015

Interacting selectively and non-covalently with a DH (Dbl homology) domain of a protein. The DH domain contains three structurally conserved regions separated by more variable regions. It is composed of 11 alpha helices that are folded into a flattened, elongated alpha-helix bundle in which two of the three conserved regions, conserved region 1 (CR1) and conserved region 3 (CR3), are exposed near the centre of one surface. CR1 and CR3, together with a part of alpha-6 and the DH/PH (pleckstrin homology) junction site, constitute the Rho GTPase interacting pocket. (Gene Ontology, GO_0097161)

Link: http://amigo.geneontology.org/amigo/term/GO:0097161
Set type: molecular function

Genes (1):
EPHA4
